lymphatics
Homo sapiens, Harmonizome dataset GeneRIF Biological Term Annotations

Set type: biological term
Association: gene-biological term associations from literature-supported statements describing functions of genes
Measurement: association by literature curation

Genes (8):
- ACKR2 (atypical chemokine receptor 2)
- GATA2 (GATA binding protein 2)
- VEGFD (vascular endothelial growth factor D)
- PDPN (podoplanin)
- PROX1 (prospero homeobox 1)
- FOXC2 (forkhead box C2)
- LYVE1 (lymphatic vessel endothelial hyaluronan receptor 1)
- NT5E (5'-nucleotidase ecto)
